Organism: Mus musculus
Source: Gene Ontology annotations
Aspect: biological process
Evidence codes: IC inferred by curator; IDA direct assay; IEA electronic annotation; ISO sequence orthology; ISS sequence or structural similarity

Genes annotated directly (5):
- Dab2 (disabled 2, mitogen-responsive phosphoprotein): involved in, IDA PMID:16984970; ISO
- Dgkd (diacylglycerol kinase, delta): involved in, ISS; IEA; ISO
- Dnm2 (dynamin 2): involved in, ISO
- Hip1r (huntingtin interacting protein 1 related): involved in, IC PMID:11564758
- Wasl (WASP like actin nucleation promoting factor): involved in, ISS; ISO

GO term: positive regulation of clathrin-dependent endocytosis
Any process that activates or increases the frequency, rate or extent of clathrin-mediated endocytosis.
Identifier: GO:2000370
Synonyms: positive regulation of clathrin coated pit-dependent endocytosis; positive regulation of clathrin-mediated endocytosis
Parent terms: is a positive regulation of receptor-mediated endocytosis; is a regulation of clathrin-dependent endocytosis
Regulates: positively regulates clathrin-dependent endocytosis
